Gene list: BL3415 (RAD52)
Species: Homo sapiens
Database: Harmonizome dataset NURSA Protein Complexes
Set type: protein complex
Association: protein-protein complex associations by identification of protein in complex recovered using IP-MS
Measurement: protein complex by immuno-precipitation followed by mass spectrometry

Genes (91):
AHNAK ARID2 BMPER C4B CCAR1 CCT5 CEP131 CNOT1 CNOT11 CNOT9 COPZ1 DCD DDX5 DDX52 DFFA DFFB DNAH2 DSP EIF4A3 ELOC FHL3 FNBP4 GATAD2A GATAD2B GCNT2P1
GNPDA1 GTF2I HCFC1 HDAC1 HNRNPK HNRNPM HNRNPU HRNR HSP90AB1 HSPA1B HSPA1L HSPA2 HSPA5 HSPA6 HSPA8 IGFBP3 IQGAP1 KDM1A KIF23 KIF2C KIFC1 LMNA MATR3 MPDZ MSH2
MUTYH MYO3B MYO6 NUMA1 NUP153 PARP1 PBRM1 PCBP2 RACGAP1 RAD50 RAD52 RBM26 RESF1 RIF1 RPA1 RPA2 RPLP0 RPRD2 RUVBL1 RUVBL2 SAMHD1 SCAF8 SEPTIN9 SFPQ SLC35F6
TAF15 TAF6 TARDBP TJP2 TKT TOP2A TOP2B TRIM28 TUBA1B TUBA3E TUBB TUBB2A TUBB4B UBAP2L WRNIP1 ZMYND8
